Organism: Rattus norvegicus
Source: Rat Genome Database disease ontology annotations
Evidence codes: ISO sequence orthology

Genes annotated directly (1):
- Col4a6 (collagen type IV alpha 6 chain): ISO from OMIM; ISO from ClinVar PMID:17576681

Disease: X-linked deafness 6
An X-linked nonsyndromic deafness characterized by severe bilateral sensorineural hearing loss with cochlear malformation in males and mild to moderate hearing loss in females with later onset that has material basis in mutation in the COL4A6 gene on chromosome Xq22.3.
Identifier: DOID:0111740
Synonyms: COL4A6-RELATED CONDITION; DEAFNESS, X-LINKED 6; DFNX6; HEARING LOSS, X-LINKED 6
Parent terms: is a X-linked nonsyndromic deafness
